microRNA set: regulation of nucleic acid-templated transcription (GO:1903506)
Species: Mus musculus
Database: miEAA, GO Annotations indirect mature

microRNAs (2):
mmu-miR-190a-5p mmu-miR-9-5p
